Ehrlichiosis
Homo sapiens, DisGeNET, all sources

UMLS: C0085399
Class: Disease or Syndrome

Score below 0.1, mostly text-mined (21):
FSCN2, ACTB, GC, HP, IFN1@, MMP12, MYD88, SERPINA1, PSMD10, RBP4, ROS1, TLR2, DNALI1, GSTO1, GOSR1, BCAP31, TMED5, TLR9, NOD2, IL27, H3P24
